Organism: Homo sapiens
Source: Probes & Drugs

Targets (9):
- ACR (acrosin): biochemical pActivity 5.4
- BLM (BLM RecQ like helicase): biochemical pActivity 7.05
- F10 (coagulation factor X): biochemical pActivity 6.54
- F2 (coagulation factor II, thrombin): biochemical pActivity 6.52
- PKM (pyruvate kinase M1/2): biochemical pActivity 7.2
- PLAU (plasminogen activator, urokinase): inhibitor; biochemical pActivity 4.02
- PRSS1 (serine protease 1): inhibitor; biochemical pActivity 4.68
- ST14 (ST14 transmembrane serine protease matriptase): inhibitor
- TPSB2 (tryptase beta 2): biochemical pActivity 4.7

Compound: BENZAMIDINE
